BENZYDAMINE
Homo sapiens, DGIdb

Targets (4):
- CYP2D6 (cytochrome P450 family 2 subfamily D member 6 (gene/pseudogene)): DTC
- PTGS2 (prostaglandin-endoperoxide synthase 2): inhibitor; ChEMBL
- CYP1A2 (cytochrome P450 family 1 subfamily A member 2): DTC
- PTGS1 (prostaglandin-endoperoxide synthase 1): inhibitor; ChEMBL
